# Increased Susceptibility To Atherosclerosis MP:0005339

Organism: Mus musculus
Source: Enrichr library MGI Mammalian Phenotype Level 4 2024
Set type: genes associated with a phenotype
Resource: http://www.informatics.jax.org/

Genes (9):
Apoe, Klf15, Ldlr, Pon1, Pon2, Pon3, Rora, Scarb1, Tnfsf4
